negative regulation of meiotic nuclear division
Aspergillus nidulans FGSC A4, Gene Ontology annotations

Any process that stops, prevents, or reduces the frequency, rate or extent of meiosis.

Identifier: GO:0045835
Synonyms: down regulation of meiosis; down-regulation of meiosis; downregulation of meiosis; negative regulation of meiosis
Parent terms: is a negative regulation of cell cycle process; is a regulation of meiotic nuclear division; is a negative regulation of meiotic cell cycle; is a negative regulation of nuclear division
Regulates: negatively regulates meiotic nuclear division
Child terms with annotated genes: meiotic recombination checkpoint signaling (3); negative regulation of meiosis I (1)
Aspect: biological process
Evidence codes: IEA electronic annotation

Genes annotated directly (1):
- hosA (histone deacetylase HOS2): involved in, IEA

Further genes annotated to more specific terms (4):
- ANIA_00103 (uncharacterized protein)
- ANIA_02511 (spindle checkpoint protein MAD2)
- ANIA_05494 (serine/threonine protein kinase chkA)
- ANIA_05516 (putative meiosis specific protein Hop1)
